Compound: PD232017
Species: Homo sapiens
Database: Probes & Drugs

Targets (6):
- ALDH1A1 (aldehyde dehydrogenase 1 family member A1): biochemical pActivity 5.3
- KMT2A (lysine methyltransferase 2A): biochemical pActivity 4.9
- CYP1A2 (cytochrome P450 family 1 subfamily A member 2): biochemical pActivity 5.5
- MEN1 (menin 1): biochemical pActivity 4.9
- CYP2C9 (cytochrome P450 family 2 subfamily C member 9): biochemical pActivity 5.0
- CYP2C19 (cytochrome P450 family 2 subfamily C member 19): biochemical pActivity 5.15
